congenital nonspherocytic hemolytic anemia 4
Mus musculus, Alliance of Genome Resources disease annotations

A congenital nonspherocytic hemolytic anemia that has material basis in homozygous or compound heterozygous mutation in the PHI gene (GPI) on chromosome 19q13.

Identifier: DOID:0051005
Synonyms: CNSHA4; DISORDER OF GLYCOLYSIS; GPI-RELATED CONDITION; HEMOLYTIC ANEMIA DUE TO GLUCOPHOSPHATE ISOMERASE DEFICIENCY; Nonspherocytic Hemolytic Anemia due to Glucose Phosphate Isomerase Deficiency
Parent terms: is a autosomal recessive disease; is a congenital nonspherocytic hemolytic anemia; is a inherited metabolic disorder
Evidence codes: IEA electronic annotation

Associated genes (1):
- Gpi1 (glucose-6-phosphate isomerase 1): implicated via orthology, IEA based on GPI (Hsa)
